Organism: Rattus norvegicus
Source: MSigDB C2, Enrichment Map gene sets
Note: members projected from human orthologs

Genes (32):
- Arhgef15 (Rho guanine nucleotide exchange factor 15)
- Blk (BLK proto-oncogene, Src family tyrosine kinase)
- Cbl (Cbl proto-oncogene)
- Cdk5 (cyclin-dependent kinase 5)
- Crk (CRK proto-oncogene, adaptor protein)
- Crkl (CRK like proto-oncogene, adaptor protein)
- Efna1 (ephrin A1)
- Efna2 (ephrin A2)
- Efna3 (ephrin A3)
- Efna5 (ephrin A5)
- Epha1 (Eph receptor A1)
- Epha2 (Eph receptor A2)
- Epha3 (Eph receptor A3)
- Epha4 (Eph receptor A4)
- Epha6 (Eph receptor A6)
- Epha7 (Eph receptor A7)
- Epha8 (Eph receptor A8)
- Fgr (FGR proto-oncogene, Src family tyrosine kinase)
- Fyn (FYN proto-oncogene, Src family tyrosine kinase)
- Hck (HCK proto-oncogene, Src family tyrosine kinase)
- Lck (LCK proto-oncogene, Src family tyrosine kinase)
- Lyn (LYN proto-oncogene, Src family tyrosine kinase)
- Ngef (neuronal guanine nucleotide exchange factor)
- Pik3cg (phosphatidylinositol-4,5-bisphosphate 3-kinase, catalytic subunit gamma)
- Pik3r5 (phosphoinositide-3-kinase, regulatory subunit 5)
- Pik3r6 (phosphoinositide-3-kinase, regulatory subunit 6)
- Plcg1 (phospholipase C, gamma 1)
- Rhoa (ras homolog family member A)
- Src (SRC proto-oncogene, non-receptor tyrosine kinase)
- Vav2 (vav guanine nucleotide exchange factor 2)
- Vav3 (vav guanine nucleotide exchange factor 3)
- Yes1 (YES proto-oncogene 1, Src family tyrosine kinase)

Pathway: PID_EPHA_FWDPATHWAY
